mitochondrial RNA surveillance
Bos taurus, Gene Ontology annotations

The set of processes involved in identifying and degrading defective or aberrant RNAs that takes place in the mitochondrion.

Identifier: GO:2000827
Synonyms: aberrant RNA catabolic process in mitochondria; aberrant RNA catabolic process in mitochondrion; RNA quality control in mitochondria; RNA quality control in mitochondrion; RNA surveillance in mitochondria
Parent terms: is a mitochondrial RNA catabolic process; is a cytoplasmic RNA surveillance
Child terms with annotated genes: mitochondrial ncRNA surveillance (1); mitochondrial mRNA surveillance (1)
Aspect: biological process
Evidence codes: IEA electronic annotation; ISS sequence or structural similarity

Genes annotated directly (2):
- REXO2 (RNA exonuclease 2): involved in, ISS; IEA
- SUPV3L1 (Suv3 like RNA helicase): involved in, IEA
